Relations of Homo sapiens RPS28 in curated interaction databases, through Pathway Commons

RPS28 interacts with AAR2 (BioGRID) [PMID 28515276]; ABCC6 (BioGRID) [PMID 29704455]; ACE2 (BioGRID) [PMID 36057605]; ADSS2 (BioGRID) [PMID 27684187]; ANLN (BioGRID) [PMID 31586073]; APOE (BioGRID) [PMID 27684187]; ARHGDIA (BioGRID) [PMID 24981860]; ARIH2 (BioGRID) [PMID 31253590]; ARL10 (BioGRID) [PMID 35844135]; ATG13 (BioGRID) [PMID 35271311]; ATG16L1 (BioGRID) [PMID 30196744]; BAP1 (BioGRID) [PMID 35446349]; BASP1 (BioGRID) [PMID 24981860]; BMI1 (IntAct) [PMID 34316702]; BYSL (BioGRID) [PMID 35271311]; CALCOCO2 (BioGRID) [PMID 33545068]; CALM1 (BioGRID) [PMID 24981860, 35271311]; CALM2 (BioGRID) [PMID 24981860, 35271311]; CALM3 (BioGRID) [PMID 24981860, 35271311]; CAND1 (IntAct/BioGRID) [PMID 21145461]; CAPRIN1 (BioGRID) [PMID 35271311]; CAPZB (BioGRID) [PMID 35271311]; CCNDBP1 (IntAct/BioGRID) [PMID 25416956]; CCNF (BioGRID) [PMID 33729478, 36114006]; CD81 (BioGRID) [PMID 23463506].
RPS28 interacts with CDK2 (BioGRID) [PMID 21319273]; CEP78 (BioGRID) [PMID 24981860]; CFTR (IntAct) [PMID 29924966]; CHD3 (BioGRID) [PMID 28977666]; CHMP4C (BioGRID) [PMID 31586073]; CIT (BioGRID) [PMID 31586073]; CLINT1 (BioGRID) [PMID 22939629]; COP1 (BioGRID) [PMID 37689310]; COPE (BioGRID) [PMID 27684187]; CSNK1A1 (BioGRID) [PMID 27684187]; CSNK2A1 (BioGRID) [PMID 35271311]; CSNK2A2 (BioGRID) [PMID 35271311]; CSTB (BioGRID) [PMID 24981860]; CTBP1 (IntAct) [PMID 31041561]; CTBP2 (IntAct/BioGRID) [PMID 21988832]; CTCF (BioGRID) [PMID 35271311]; CTNNB1 (BioGRID) [PMID 27684187]; CUL1 (IntAct/BioGRID) [PMID 21145461]; CUL3 (IntAct/BioGRID) [PMID 21145461, 35563538]; CUL5 (IntAct/BioGRID) [PMID 21145461]; CYCS (BioGRID) [PMID 24981860]; DDTL (BioGRID) [PMID 24981860]; DDX21 (BioGRID) [PMID 35271311]; DDX3X (BioGRID) [PMID 35831314]; DDX6 (BioGRID) [PMID 35271311].
RPS28 interacts with DMRTB1 (BioGRID) [PMID 34133714]; DNAJA3 (BioGRID) [PMID 33957083]; DNAJC2 (BioGRID) [PMID 35271311]; DOT1L (BioGRID) [PMID 35850772]; DRG1 (BioGRID) [PMID 35271311]; ECT2 (BioGRID) [PMID 31586073]; EED (BioGRID) [PMID 24457600]; EEF1G (IntAct/BioGRID/HPRD) [PMID 16169070]; EFTUD2 (BioGRID) [PMID 28515276]; EIF1B (IntAct) [PMID 17353931]; EIF2D (BioGRID) [PMID 35831314]; EIF2S3 (BioGRID) [PMID 35271311]; EIF3B (BioGRID) [PMID 35271311]; EIF3D (BioGRID) [PMID 22863883]; EIF3E (BioGRID) [PMID 22863883]; EIF3L (BioGRID) [PMID 22863883]; EIF5 (BioGRID) [PMID 35271311]; ELAVL1 (BioGRID) [PMID 22939629]; EMC9 (BioGRID) [PMID 35271311]; ENY2 (BioGRID) [PMID 35271311]; ERCC8 (BioGRID) [PMID 34581821]; ESR1 (IntAct/BioGRID) [PMID 31527615]; ESR2 (BioGRID) [PMID 29509190]; EXOSC8 (BioGRID) [PMID 34133714]; EZH2 (BioGRID) [PMID 36517590].
RPS28 interacts with FAU (IntAct/BioGRID) [PMID 22863883, 25901680, 29143818]; FBXW11 (BioGRID) [PMID 25900982]; FGF13 (BioGRID) [PMID 33961781]; FGF17 (BioGRID) [PMID 33961781]; FN1 (BioGRID) [PMID 19738201]; FOLR1 (BioGRID) [PMID 34185411]; FZR1 (BioGRID) [PMID 33306668]; G3BP1 (BioGRID) [PMID 35271311]; G3BP2 (BioGRID) [PMID 35271311]; GRB2 (IntAct) [PMID 12577067]; GSPT1 (BioGRID) [PMID 35271311]; H1-5 (BioGRID) [PMID 33961781]; H2AC11 (BioGRID) [PMID 33961781]; H2AC13 (BioGRID) [PMID 33961781]; H2AC15 (BioGRID) [PMID 33961781]; H2AC16 (BioGRID) [PMID 33961781]; H2AC17 (BioGRID) [PMID 33961781]; H2AX (IntAct/BioGRID) [PMID 28514442, 33961781]; H3C1 (BioGRID) [PMID 26527279]; H3C10 (BioGRID) [PMID 26527279]; H3C11 (BioGRID) [PMID 26527279]; H3C12 (BioGRID) [PMID 26527279]; H3C2 (BioGRID) [PMID 26527279]; H3C3 (BioGRID) [PMID 26527279]; H3C4 (BioGRID) [PMID 26527279].
RPS28 interacts with H3C6 (BioGRID) [PMID 26527279]; H3C7 (BioGRID) [PMID 26527279]; H3C8 (BioGRID) [PMID 26527279]; H4C1 (BioGRID) [PMID 30804502]; H4C11 (BioGRID) [PMID 30804502]; H4C12 (BioGRID) [PMID 30804502]; H4C13 (BioGRID) [PMID 30804502]; H4C14 (BioGRID) [PMID 30804502]; H4C15 (BioGRID) [PMID 30804502]; H4C16 (BioGRID) [PMID 30804502]; H4C2 (BioGRID) [PMID 30804502]; H4C3 (BioGRID) [PMID 30804502]; H4C4 (BioGRID) [PMID 30804502]; H4C5 (BioGRID) [PMID 30804502]; H4C6 (BioGRID) [PMID 30804502]; H4C8 (BioGRID) [PMID 30804502]; H4C9 (BioGRID) [PMID 30804502]; HDAC4 (BioGRID) [PMID 27684187]; HDAC6 (BioGRID) [PMID 35676659]; HEXIM1 (BioGRID) [PMID 29845934]; HMGB1 (IntAct/BioGRID) [PMID 29721183]; HMGB2 (IntAct/BioGRID) [PMID 31694235, 35271311]; HNF4A (BIND) [PMID 14988562]; HNRNPA2B1 (BioGRID) [PMID 22863883]; HNRNPA3 (BioGRID) [PMID 22939629].
RPS28 interacts with HNRNPD (BioGRID) [PMID 22939629]; HNRNPM (BioGRID) [PMID 22939629]; HSF2BP (IntAct/BioGRID) [PMID 32296183]; HSPA5 (BioGRID) [PMID 36042349]; ICAM1 (BioGRID) [PMID 23463506]; IGSF8 (BioGRID) [PMID 23463506]; ILF3 (BioGRID) [PMID 22939629, 35271311]; INS (BioGRID) [PMID 32457219]; ITFG1 (BioGRID) [PMID 25437307]; ITGA4 (BioGRID) [PMID 22623428]; JUN (IntAct) [PMID 25609649]; KIF14 (BioGRID) [PMID 31586073]; KIF20A (BioGRID) [PMID 31586073]; KIF23 (BioGRID) [PMID 31586073]; KRAS (BioGRID) [PMID 27684187]; KRTAP1-1 (IntAct/BioGRID) [PMID 32296183]; KRTAP10-3 (BioGRID) [PMID 25416956]; KRTAP10-7 (IntAct/BioGRID) [PMID 25416956]; KRTAP10-8 (IntAct/BioGRID) [PMID 25416956]; KRTAP2-3 (IntAct/BioGRID) [PMID 25416956]; KRTAP2-4 (BioGRID) [PMID 25416956]; KRTAP4-12 (IntAct/BioGRID/HPRD) [PMID 16189514]; LARP4 (BioGRID) [PMID 35831314]; LARP7 (BioGRID) [PMID 26725010, 29845934]; LARS1 (BioGRID) [PMID 27684187].
RPS28 interacts with LGALS9 (BioGRID) [PMID 31995728]; LRRK2 (IntAct/BioGRID) [PMID 31046837]; M6PR (BioGRID) [PMID 22939629]; MAFB (BioGRID) [PMID 31822558]; MAP1LC3B (BioGRID) [PMID 33545068]; MAP2K3 (BioGRID) [PMID 27684187]; MAPT (IntAct) [PMID 26269332, 35063084]; MARCKS (BioGRID) [PMID 24981860]; MCM2 (BioGRID) [PMID 25963833]; MCTS1 (BioGRID) [PMID 35831314]; MDH1 (BioGRID) [PMID 24981860]; MEN1 (BioGRID) [PMID 35850772]; MEPCE (BioGRID) [PMID 29845934]; METAP2 (BioGRID) [PMID 35271311]; MEX3C (IntAct) [PMID 22863774]; MRPL53 (BioGRID) [PMID 22939629]; MRPS28 (BioGRID) [PMID 22939629]; MTPN (BioGRID) [PMID 24981860]; MYC (BioGRID) [PMID 35013218, 36424410]; MYCN (BioGRID) [PMID 35013218]; NAA40 (BioGRID) [PMID 33916271]; NCAPH (BioGRID) [PMID 35271311]; NDUFA7 (BioGRID) [PMID 22939629]; NFKB1 (IntAct) [PMID 25609649]; NFX1 (BioGRID) [PMID 31059266].
RPS28 interacts with NHERF2 (IntAct/BioGRID) [PMID 27173435]; NOTCH2NLA (IntAct/BioGRID) [PMID 25416956]; NPM1 (IntAct/BioGRID) [PMID 23402259, 26496610, 35271311]; NR2C2 (BioGRID) [PMID 30463901]; NUDCD2 (BioGRID) [PMID 32665550]; PABPC1 (BioGRID) [PMID 22939629]; PAK4 (IntAct) [PMID 29100370]; PCNA (IntAct) [PMID 26030842]; PDZD8 (BioGRID) [PMID 35271311]; PFDN1 (IntAct/BioGRID) [PMID 21900206]; PHB1 (BioGRID) [PMID 27025967]; PIH1D1 (BioGRID) [PMID 28515276]; PINX1 (IntAct/BioGRID) [PMID 17353931]; PPP1CC (BioGRID) [PMID 30344098]; PPP2R2A (IntAct/BioGRID) [PMID 26496610]; PQBP1 (BioGRID) [PMID 22939629]; PRC1 (BioGRID) [PMID 31586073]; PSMD1 (BioGRID) [PMID 22863883]; PSMD3 (BioGRID) [PMID 22863883]; PSPH (IntAct) [PMID 17353931]; PTBP3 (IntAct) [PMID 22575643]; PTPN11 (BioGRID) [PMID 35831314]; PXN (BioGRID) [PMID 35831314]; PYM1 (BioGRID) [PMID 22863883]; RACK1 (IntAct/BioGRID) [PMID 25901680, 29143818, 35271311].
RPS28 interacts with RARA (BioGRID) [PMID 23402259, 26496610, 35271311]; RBFOX2 (BioGRID) [PMID 34133714]; RBM39 (BioGRID) [PMID 28302793, 35271311]; RBM42 (BioGRID) [PMID 35271311]; RBM8A (BioGRID) [PMID 35271311]; RBMX (BioGRID) [PMID 22939629]; RC3H1 (BioGRID) [PMID 30209976]; RC3H2 (BioGRID) [PMID 30209976]; RECQL4 (BioGRID) [PMID 29229926]; RIN3 (IntAct/BioGRID) [PMID 32552912]; RIOK3 (BioGRID) [PMID 35271311]; RNF113A (BioGRID) [PMID 35819319]; RPL10A (IntAct/BioGRID) [PMID 22939629, 25901680, 29143818]; RPL10L (IntAct/BioGRID) [PMID 22939629, 25901680, 29143818]; RPL11 (IntAct/BioGRID) [PMID 22939629, 25901680, 29143818, 35271311]; RPL12 (BioGRID) [PMID 22939629]; RPL13 (IntAct/BioGRID) [PMID 22939629, 25901680, 29143818]; RPL13A (IntAct) [PMID 25901680, 29143818]; RPL14 (IntAct/BioGRID) [PMID 22939629, 25901680, 29143818]; RPL15 (IntAct/BioGRID) [PMID 22939629, 25901680, 29143818]; RPL17 (IntAct/BioGRID) [PMID 22939629, 25901680, 29143818]; RPL18 (IntAct/BioGRID) [PMID 22939629, 25901680, 29143818]; RPL18A (IntAct) [PMID 25901680, 29143818]; RPL19 (IntAct/BioGRID) [PMID 22939629, 25901680, 29143818, 33961781, 35271311]; RPL21 (IntAct/BioGRID) [PMID 22939629, 25901680, 29143818].
RPS28 interacts with RPL22 (IntAct) [PMID 25901680, 29143818]; RPL23 (IntAct/BioGRID) [PMID 22939629, 25901680, 29143818]; RPL23A (IntAct/BioGRID) [PMID 22939629, 25901680, 29143818]; RPL24 (IntAct/BioGRID) [PMID 22939629, 25901680, 29143818]; RPL26 (IntAct) [PMID 25901680, 29143818]; RPL27 (IntAct) [PMID 25901680, 29143818]; RPL27A (IntAct) [PMID 25901680, 29143818]; RPL28 (IntAct) [PMID 25901680, 29143818]; RPL29 (IntAct) [PMID 25901680, 29143818]; RPL3 (IntAct) [PMID 25901680, 29143818]; RPL30 (IntAct) [PMID 25901680, 29143818]; RPL31 (IntAct/BioGRID) [PMID 25901680, 29143818, 33961781]; RPL32 (IntAct) [PMID 25901680, 29143818]; RPL34 (IntAct) [PMID 25901680, 29143818]; RPL35 (IntAct/BioGRID) [PMID 25901680, 27184079, 29143818, 33961781]; RPL35A (IntAct) [PMID 25901680, 29143818]; RPL36 (IntAct/BioGRID) [PMID 22939629, 25901680, 29143818]; RPL36A (IntAct) [PMID 25901680, 29143818]; RPL37 (IntAct) [PMID 25901680, 29143818]; RPL37A (IntAct/BioGRID) [PMID 22939629, 25901680, 29143818]; RPL38 (IntAct/BioGRID) [PMID 22939629, 25901680, 29143818]; RPL39 (IntAct) [PMID 25901680, 29143818]; RPL4 (IntAct/BioGRID) [PMID 22939629, 25901680, 29143818, 35271311]; RPL41 (IntAct) [PMID 25901680, 29143818]; RPL5 (IntAct/BioGRID) [PMID 22939629, 25901680, 29143818, 35271311].
RPS28 interacts with RPL6 (IntAct/BioGRID) [PMID 22939629, 25901680, 29143818]; RPL7 (IntAct/BioGRID) [PMID 22939629, 25901680, 29143818]; RPL7A (IntAct/BioGRID) [PMID 22939629, 25901680, 29143818]; RPL8 (IntAct) [PMID 25901680, 29143818]; RPL9 (IntAct/BioGRID) [PMID 22939629, 25901680, 29143818]; RPL9P7 (IntAct/BioGRID) [PMID 22939629, 25901680, 29143818]; RPL9P8 (IntAct/BioGRID) [PMID 22939629, 25901680, 29143818]; RPLP0P6 (BioGRID) [PMID 22939629]; RPLP2 (BioGRID) [PMID 22939629]; RPS10 (IntAct/BioGRID) [PMID 22863883, 25901680, 29143818, 35831314]; RPS11 (IntAct/BioGRID) [PMID 20951136, 25901680, 29143818, 35271311]; RPS12 (IntAct/BioGRID) [PMID 20951136, 22863883, 22939629, 29143818, 35831314]; RPS13 (IntAct/BioGRID) [PMID 22863883, 22939629, 25901680, 29143818]; RPS14 (IntAct/BioGRID) [PMID 20951136, 22863883, 25901680, 29143818, 35831314]; RPS15 (IntAct/BioGRID) [PMID 22939629, 25901680, 29143818]; RPS15A (IntAct/BioGRID) [PMID 22863883, 25901680, 29143818]; RPS16 (IntAct/BioGRID) [PMID 20951136, 22863883, 22939629, 25901680, 29143818, 35271311]; RPS17 (IntAct/BioGRID) [PMID 20951136, 22939629, 25901680, 29143818]; RPS18 (IntAct/BioGRID) [PMID 22863883, 25901680, 29143818]; RPS19 (IntAct/BioGRID) [PMID 20951136, 22863883, 22939629, 25901680, 29143818, 35831314]; RPS2 (IntAct/BioGRID) [PMID 22863883, 22939629, 25901680, 29143818, 35831314]; RPS20 (IntAct/BioGRID) [PMID 20951136, 22863883, 22939629, 25901680, 29143818, 35831314]; RPS21 (IntAct/BioGRID) [PMID 20951136, 22863883, 22939629, 25901680, 29143818, 35831314]; RPS23 (IntAct/BioGRID) [PMID 22863883, 22939629, 25901680, 29143818, 35831314]; RPS24 (IntAct/BioGRID) [PMID 22863883, 25901680, 29143818].
RPS28 interacts with RPS25 (IntAct/BioGRID) [PMID 20951136, 22863883, 22939629, 25901680, 29143818]; RPS26 (IntAct/BioGRID) [PMID 20951136, 22863883, 25901680, 29143818]; RPS27 (IntAct/BioGRID) [PMID 22863883, 25901680, 29143818, 35831314]; RPS27A (IntAct) [PMID 25901680, 29143818]; RPS27L (BioGRID) [PMID 22863883, 22939629]; RPS29 (IntAct/BioGRID) [PMID 20951136, 22863883, 25901680, 29143818]; RPS3 (IntAct/BioGRID) [PMID 22863883, 22939629, 25901680, 29143818, 33961781, 35831314]; RPS3A (IntAct/BioGRID) [PMID 22863883, 25901680, 29143818, 33961781]; RPS4X (IntAct/BioGRID) [PMID 22863883, 22939629, 25901680, 29143818]; RPS5 (IntAct/BioGRID) [PMID 22863883, 25901680, 29143818, 30021884]; RPS6 (IntAct/BioGRID) [PMID 22863883, 22939629, 25901680, 29143818]; RPS7 (IntAct/BioGRID) [PMID 22863883, 25901680, 29143818]; RPS8 (IntAct/BioGRID) [PMID 22863883, 22939629, 25901680, 29143818, 33961781]; RPS9 (IntAct/BioGRID) [PMID 22863883, 22939629, 25901680, 29143818]; RPSA (IntAct/BioGRID) [PMID 22863883, 22939629, 25901680, 29143818, 35831314]; RRS1 (IntAct/BioGRID) [PMID 28514442, 33961781]; SEC61B (BioGRID) [PMID 35271311]; SH3BGRL (BioGRID) [PMID 34870550]; SHC1 (IntAct) [PMID 31585087]; SLC25A5 (BioGRID) [PMID 22939629]; SNRNP70 (BioGRID) [PMID 29802200]; SRP19 (BioGRID) [PMID 35271311]; SRP68 (BioGRID) [PMID 35271311]; SRP72 (BioGRID) [PMID 35271311]; SRP9 (BioGRID) [PMID 35271311].
RPS28 interacts with SSB (BioGRID) [PMID 35271311]; STMN1 (BioGRID) [PMID 24981860]; TAX1BP1 (BioGRID) [PMID 33545068]; TBCA (BioGRID) [PMID 24981860]; TFCP2 (BioGRID) [PMID 31501420]; THNSL1 (BioGRID) [PMID 33961781]; TOP2A (BioGRID) [PMID 35271311]; TRIM23 (BioGRID) [PMID 35844135]; TRIM24 (IntAct/BioGRID) [PMID 24981860]; TRIM37 (BioGRID) [PMID 32908313]; TRIM63 (IntAct) [PMID 31391242]; TRIM67 (BioGRID) [PMID 36215168]; TSR1 (BioGRID) [PMID 22863883, 35271311]; UBA5 (IntAct/BioGRID) [PMID 26496610]; UBA52 (IntAct) [PMID 25901680, 29143818]; UBE2O (BioGRID) [PMID 36273042]; UBL4A (BioGRID) [PMID 22939629]; UNKL (BioGRID) [PMID 34133714]; UTP23 (BioGRID) [PMID 33961781]; VCAM1 (IntAct/BioGRID) [PMID 19738201, 22623428]; VIRMA (BioGRID) [PMID 29507755]; WDR53 (BioGRID) [PMID 37689310]; WDR77 (BioGRID) [PMID 28977470]; WEE2-AS1 (BioGRID) [PMID 36168628]; WWP2 (BioGRID) [PMID 31048545].
RPS28 interacts with YAP1 (BioGRID) [PMID 27684187, 31501420]; ZRANB1 (BioGRID) [PMID 35944360].
RPS28 is in a complex with FAU (IntAct/CORUM) [PMID 14681386, 14681455, 15883184, 25901680, 30075139]; RACK1 (IntAct) [PMID 14681455, 25901680, 30075139]; RNA18S5 (IntAct) [PMID 14681455, 25901680, 30075139]; RPL10 (CORUM) [PMID 14681386]; RPL10A (CORUM) [PMID 14681386]; RPL11 (CORUM) [PMID 14681386]; RPL12 (CORUM) [PMID 14681386]; RPL13 (CORUM) [PMID 14681386]; RPL13A (CORUM) [PMID 14681386]; RPL14 (CORUM) [PMID 14681386]; RPL15 (CORUM) [PMID 14681386]; RPL17 (CORUM) [PMID 14681386]; RPL18 (CORUM) [PMID 14681386]; RPL18A (CORUM) [PMID 14681386]; RPL19 (CORUM) [PMID 14681386]; RPL21 (CORUM) [PMID 14681386]; RPL22 (CORUM) [PMID 14681386]; RPL23 (CORUM) [PMID 14681386]; RPL23A (CORUM) [PMID 14681386]; RPL24 (CORUM) [PMID 14681386]; RPL26 (CORUM) [PMID 14681386]; RPL27 (CORUM) [PMID 14681386]; RPL27A (CORUM) [PMID 14681386]; RPL28 (CORUM) [PMID 14681386]; RPL29 (CORUM) [PMID 14681386].
RPS28 is in a complex with RPL3 (CORUM) [PMID 14681386]; RPL30 (CORUM) [PMID 14681386]; RPL31 (CORUM) [PMID 14681386]; RPL32 (CORUM) [PMID 14681386]; RPL34 (CORUM) [PMID 14681386]; RPL35 (CORUM) [PMID 14681386]; RPL35A (CORUM) [PMID 14681386]; RPL36 (CORUM) [PMID 14681386]; RPL36A (CORUM) [PMID 14681386]; RPL37 (CORUM) [PMID 14681386]; RPL37A (CORUM) [PMID 14681386]; RPL38 (CORUM) [PMID 14681386]; RPL39 (CORUM) [PMID 14681386]; RPL4 (CORUM) [PMID 14681386]; RPL41 (CORUM) [PMID 14681386]; RPL5 (CORUM) [PMID 14681386]; RPL6 (CORUM) [PMID 14681386]; RPL7 (CORUM) [PMID 14681386]; RPL7A (CORUM) [PMID 14681386]; RPL8 (CORUM) [PMID 14681386]; RPL9 (CORUM) [PMID 14681386]; RPL9P7 (CORUM) [PMID 14681386]; RPL9P8 (CORUM) [PMID 14681386]; RPLP0 (CORUM) [PMID 14681386]; RPLP1 (CORUM) [PMID 14681386].
RPS28 is in a complex with RPLP2 (CORUM) [PMID 14681386]; RPS10 (IntAct/CORUM) [PMID 14681386, 14681455, 15883184, 25901680, 30075139]; RPS11 (IntAct/CORUM) [PMID 14681386, 14681455, 15883184, 25901680, 30075139]; RPS12 (IntAct/CORUM) [PMID 14681386, 14681455, 15883184, 25901680, 30075139]; RPS13 (IntAct/CORUM) [PMID 14681386, 14681455, 15883184, 25901680, 30075139]; RPS14 (IntAct/CORUM) [PMID 14681386, 14681455, 15883184, 25901680, 30075139]; RPS15 (IntAct/CORUM) [PMID 14681386, 14681455, 15883184, 25901680, 30075139]; RPS15A (IntAct/CORUM) [PMID 14681386, 14681455, 15883184, 25901680, 30075139]; RPS16 (IntAct/CORUM) [PMID 14681386, 14681455, 15883184, 25901680, 30075139]; RPS17 (IntAct/CORUM) [PMID 14681386, 14681455, 15883184, 25901680, 30075139]; RPS18 (IntAct/CORUM) [PMID 14681386, 14681455, 15883184, 25901680, 30075139]; RPS19 (IntAct/CORUM) [PMID 14681386, 14681455, 15883184, 25901680, 30075139]; RPS2 (IntAct/CORUM) [PMID 14681386, 14681455, 15883184, 25901680, 30075139]; RPS20 (IntAct/CORUM) [PMID 14681386, 14681455, 15883184, 25901680, 30075139]; RPS21 (IntAct/CORUM) [PMID 14681386, 14681455, 15883184, 25901680, 30075139]; RPS23 (IntAct/CORUM) [PMID 14681386, 14681455, 15883184, 25901680, 30075139]; RPS24 (IntAct/CORUM) [PMID 14681386, 14681455, 15883184, 25901680, 30075139]; RPS25 (IntAct/CORUM) [PMID 14681386, 14681455, 15883184, 25901680, 30075139]; RPS26 (IntAct/CORUM) [PMID 14681386, 14681455, 15883184, 25901680, 30075139]; RPS27 (CORUM) [PMID 14681386]; RPS27A (IntAct/CORUM) [PMID 14681386, 14681455, 15883184, 25901680, 30075139]; RPS29 (IntAct/CORUM) [PMID 14681386, 14681455, 15883184, 25901680, 30075139]; RPS3 (IntAct/CORUM) [PMID 14681386, 14681455, 15883184, 25901680, 30075139]; RPS3A (IntAct/CORUM) [PMID 14681386, 14681455, 15883184, 25901680, 30075139]; RPS4X (CORUM) [PMID 14681386, 15883184].
RPS28 is in a complex with RPS4Y1 (CORUM) [PMID 14681386]; RPS5 (IntAct/CORUM) [PMID 14681386, 14681455, 15883184, 25901680, 30075139]; RPS6 (IntAct/CORUM) [PMID 14681386, 14681455, 15883184, 25901680, 30075139]; RPS7 (IntAct/CORUM) [PMID 14681386, 14681455, 15883184, 25901680, 30075139]; RPS8 (IntAct/CORUM) [PMID 14681386, 14681455, 15883184, 25901680, 30075139]; RPS9 (IntAct/CORUM) [PMID 14681386, 14681455, 15883184, 25901680, 30075139]; RPSA (IntAct/CORUM) [PMID 14681386, 14681455, 15883184, 25901680, 30075139]; UBA52 (CORUM) [PMID 14681386].